Relations of Homo sapiens LTBP1 in MSigDB transcription factor motif sets, through Pathway Commons

LTBP1 has its expression controlled by ATF2; ATF3; ATF4; CBFA2T2; CBFA2T3; CEBPA; CREB1; CRX; E4F1; FOXA1; FOXJ2; GATA1; HIF1A; HOXA3; HOXA4; JUN; MYB; PAX3; PBX1; PITX2; POU2F1; REPIN1; RUNX1; RXRA; SMAD1.
LTBP1 has its expression controlled by SMAD3; SRF; STAT3; TAL1; TCF3; TCF4; TFAP4; TFCP2; TP53; ZBTB18; ZEB1.